Organism: Mus musculus
Source: TransmiR v3, literature

Activated microRNAs (1):
- mmu-mir-133b: feedback loop; PMID 17761882

Transcription factor: Pitx3 (paired-like homeodomain transcription factor 3)
